Phenotype: increased miniature inhibitory postsynaptic current frequency
Species: Mus musculus
Database: Mouse Genome Informatics, Mammalian Phenotype annotations of single-gene genotypes
Description: increase in the number of occurrences of miniature inhibitory postsynaptic currents per unit time
Identifier: MP:0014382
Synonyms: elevated mIPSC frequency; increased miniature inhibitory post-synaptic current frequency; increased sIPSC frequency; increased spontaneous inhibitory post-synaptic current frequency
Parent terms: is a abnormal miniature inhibitory postsynaptic current frequency

Genes whose perturbation gives this phenotype (13):
- Chd8 (chromodomain helicase DNA binding protein 8): Chd8<tm1.1Csbd>/Chd8<+> PMID:30104731
- Rem2 (rad and gem related GTP binding protein 2): Rem2<tm1a(EUCOMM)Hmgu>/Rem2<tm1a(EUCOMM)Hmgu> PMID:29809135
- n-TRtct5 (nuclear encoded tRNA arginine 5 (anticodon TCT)): n-TRtct5<tm1.1Slac>/n-TRtct5<tm1.1Slac> PMID:32853550; n-TRtct5<tm2.1Slac>/n-TRtct5<tm2.1Slac> PMID:32853550
- Syngap1 (synaptic Ras GTPase activating protein 1 homolog (rat)): Syngap1<tm1Rlh>/Syngap1<+> PMID:23141534
- Shank3 (SH3 and multiple ankyrin repeat domains 3): Shank3<tm1.1Cya>/Shank3<tm1.1Cya> PMID:31275112
- Lhx6 (LIM homeobox protein 6): Lhx6<tm1Vpa>/Lhx6<tm2Vpa> PMID:22710612
- Tbr1 (T-box brain transcription factor 1): Tbr1<tm1.1Csbd>/Tbr1<+> PMID:31680851
- Gm41261 (predicted gene, 41261): Gm41261<em1Geh>/Gm41261<em1Geh> PMID:38373108
- Rbfox3 (RNA binding protein, fox-1 homolog (C. elegans) 3): Rbfox3<tm1a(EUCOMM)Hmgu>/Rbfox3<tm1a(EUCOMM)Hmgu> PMID:26619789
- Lrfn3 (leucine rich repeat and fibronectin type III domain containing 3): Lrfn3<tm1(KOMP)Vlcg>/Lrfn3<tm1(KOMP)Vlcg> PMID:27480238
- Atp1a3 (ATPase, Na+/K+ transporting, alpha 3 polypeptide): Atp1a3<tm1.1Kwk>/Atp1a3<+> PMID:23652595
- Gabrg2 (gamma-aminobutyric acid type A receptor, subunit gamma 2): Gabrg2<tm1.1Stmo>/Gabrg2<+> PMID:19903874
- Lhfpl4 (lipoma HMGIC fusion partner-like protein 4): Lhfpl4<tm1Lex>/Lhfpl4<tm1Lex> PMID:28978485
